GO term: basal part of cell
Species: Macaca mulatta
Database: Gene Ontology annotations
Description: The region of a cell situated near the base. For example, in a polarized epithelial cell, the basal surface rests on the basal lamina that separates the epithelium from other tissue.
Identifier: GO:0045178
Parent terms: is a cellular anatomical structure
Child terms with annotated genes: basal plasma membrane (228); basal cortex (5); basolateral part of cell (2)
Aspect: cellular component
Evidence codes: IEA electronic annotation

Genes annotated directly: located in, IEA (12):
CLRN1, FAP, GKN2, HFE, ITGA1, ITGA2, ITGA6, KCNQ1, MPP4, PRCP, SLC11A2, TF

Further genes annotated to more specific terms (230):
A0A1D5QGH4 ABCA8 ABCC1 ABCC10 ABCC3 ABCC4 ABCC5 ABCC6 ADCY8 AJAP1 ALPK2 ANK2 ANK3 ANXA1 ANXA2 AQP10 AQP2 AQP3 AQP4 AQP7 AQP8 AQP9 ATP1A1 ATP1B1 ATP1B3
ATP2B1 ATP2C2 ATP6V1B1 ATP7A ATP7B B4GALT1 BEST1 BSG BSND C5AR1 C5AR2 CA11 CA12 CADM1 CALHM1 CALHM3 CASK CD34 CD44 CD81 CDH16 CDH17 CDH2 CFTR CHRM3
CLASP1 CLASP2 CLCA2 CLCN2 CLCNKB CLDN1 CLDN19 CLDN7 CLDN8 CNNM2 CNNM4 CTNNB1 CXADR DIO1 DLG1 DSP DSTYK EGFR ENPP1 EPCAM ERBB2 ERBB3 ERBB4 ERBIN FLOT1
FOLR1 FRMPD2 FXYD4 FXYD5 GPER1 HEPH HPGD HSP90AB1 IDE INPPL1 IQGAP1 ITGA3 ITGB1 KCNE3 KCNJ10 KCNJ16 KCNJ4 LDLR LDLRAP1 LEPR LIN7A LIN7B LIN7C LOC114675624 LOC703259
LPO LRP1 LRRC7 MARVELD2 MEGF11 MET MLC1 MSN MTTP MUC20 MYO1A MYO1C NEDD9 NKD2 NOD1 NOD2 NUMB OMA1 ORAI1 OSCP1 OTOF PALM PDPN PDZD11 PHLDB1
PHLDB2 PKD1 PKD2 PLEKHG4B PLPP3 PTPRQ RAB17 RHBG RHCG S100G SCTR SHROOM4 SLC10A1 SLC12A2 SLC13A3 SLC14A1 SLC16A1 SLC16A12 SLC16A3 SLC16A5 SLC16A6 SLC16A7 SLC16A8 SLC17A5 SLC19A1
SLC22A1 SLC22A2 SLC22A3 SLC22A4 SLC22A5 SLC22A6 SLC22A7 SLC22A8 SLC23A1 SLC23A2 SLC26A1 SLC26A11 SLC26A5 SLC26A6 SLC26A7 SLC27A1 SLC27A5 SLC29A1 SLC29A2 SLC29A4 SLC2A1 SLC2A9 SLC30A1 SLC31A1 SLC35G1
SLC38A1 SLC39A14 SLC39A5 SLC39A8 SLC3A2 SLC40A1 SLC41A1 SLC43A2 SLC43A3 SLC46A1 SLC47A1 SLC4A1 SLC4A10 SLC4A11 SLC4A2 SLC4A4 SLC4A5 SLC4A7 SLC4A8 SLC4A9 SLC51A SLC51B SLC52A1 SLC52A2 SLC5A3
SLC6A12 SLC6A6 SLC6A9 SLC7A1 SLC7A7 SLC7A8 SLC9A1 SLC9B2 SLCO1A2 SLCO1B3 SLCO1C1 SLCO2A1 SLCO2B1 SLCO3A1 SLCO4A1 SLCO4C1 SLCO5A1 SLCO6A1 STK39 STX2 SVOP TEK TFRC TGFA TLR9
TRPC4 TSHR UMOD VANGL2 VSIG1
